Organism: Caenorhabditis elegans
Source: WormBase development annotations

Genes expressed at this stage: WBPaper00040986 (106):
- alr-1 (Homeobox ARX homolog alr-1)
- aptf-4 (Transcription factor aptf-4)
- attf-2 (AT hook Transcription Factor family)
- attf-4 (AT hook-containing protein attf-4)
- B0310.2 (C2H2-type domain-containing protein;Putative zinc finger protein B0310.2)
- C25D7.10 (TPT domain-containing protein)
- C50F7.5 (Basic proline-rich protein)
- cdc-5L (Cell division cycle 5-like protein)
- ceh-21 (Homeobox protein ceh-21)
- ceh-27 (Homeobox domain-containing protein)
- ceh-36 (Homeobox protein ceh-36)
- ceh-41 (Homeobox domain-containing protein)
- ceh-43 (Homeobox domain-containing protein;Homeobox protein ceh-43)
- ceh-6 (Homeobox protein ceh-6)
- cep-1 (Transcription factor cep-1)
- cnd-1 (Neurogenic differentiation factor 1)
- cwn-1 (Protein Wnt-1)
- dhhc-10 (Palmitoyltransferase)
- die-1 (C2H2-type domain-containing protein)
- dpl-1 (Transcription factor dpl-1)
- dpy-31 (Zinc metalloproteinase dpy-31)
- dsl-1 (Delta-like protein dsl-1)
- eef-1A.1 (Elongation factor 1-alpha)
- egl-27 (Egg-laying defective protein 27;GATA-type domain-containing protein)
- egl-5 (Homeobox protein egl-5)
- elt-1 (GATA-type domain-containing protein;Transcription factor elt-1)
- elt-2 (Transcription factor elt-2)
- elt-6 (Transcription factor elt-6)
- end-1 (GATA-type domain-containing protein)
- eor-1 (C2H2-type domain-containing protein;Zinc finger protein)
- F16B12.6 (DUF7747 domain-containing protein)
- F21D5.9 (C2H2-type domain-containing protein)
- fkh-4 (Forkhead box protein fkh-4)
- gadr-1 (pseudo)
- glp-1 (glp-1/Notch intracellular domain)
- his-72 (Histone H3.3 type 2)
- hlh-1 (Myoblast determination protein 1 homolog)
- hlh-16 (BHLH domain-containing protein)
- hlh-26 (Helix-loop-helix protein 26)
- hlh-3 (Helix-loop-helix protein 3)
- hmg-1.2 (High mobility group protein 1.2)
- hmg-11 (HMG)
- hnd-1 (Hand transcription factor 1)
- hsp-3 (Heat shock 70 kDa protein C)
- irx-1 (Putative iroquois-class homeodomain protein irx-1)
- isw-1 (Chromatin-remodeling complex ATPase chain isw-1)
- lin-1 (ETS domain-containing protein)
- lin-11 (Protein lin-11)
- lin-13 (Zinc finger protein lin-13)
- lin-26 (Transcription factor lin-26)
- lin-32 (Protein lin-32)
- lin-39 (Homeobox protein lin-39)
- lir-2 (C2H2-type domain-containing protein)
- lsy-27 (Zinc finger protein lsy-27)
- mab-5 (Homeobox protein mab-5)
- madf-10 (MADF domain-containing protein)
- mel-28 (Protein mel-28)
- mep-1 (MOG interacting and ectopic P-granules protein 1)
- mir-57 (ncRNA)
- mml-1 (BHLH domain-containing protein;Protein WBSCR14 homolog)
- moe-3 (CCCH-type zinc finger protein moe-3)
- myrf-2 (Myelin regulatory factor homolog 2, N-terminal)
- nfyb-1 (Nuclear transcription factor Y subunit nfyb-1)
- nhr-171 (Nuclear receptor domain-containing protein)
- nhr-2 (Nuclear hormone receptor family member nhr-2)
- nhr-23 (Nuclear hormone receptor family member nhr-23)
- nhr-25 (Nuclear hormone receptor family member nhr-25)
- nhr-49 (NR LBD domain-containing protein;Nuclear hormone receptor family member nhr-49)
- nhr-57 (Nuclear hormone receptor family member nhr-57)
- nhr-68 (NR LBD domain-containing protein;Nuclear hormone receptor family member nhr-68)
- nhr-69 (Nuclear hormone receptor family member nhr-69)
- nhr-79 (Nuclear hormone receptor family member nhr-79;Nuclear receptor domain-containing protein)
- nob-1 (Homeobox protein nob-1)
- pal-1 (Homeobox protein pal-1)
- pax-3 (Paired box protein 3 homolog)
- pbrm-1 (Bromo domain-containing protein;HMG box domain-containing protein)
- pes-1 (Forkhead box protein pes-1)
- pgp-2 (ABC-type xenobiotic transporter)
- pgp-3 (Multidrug resistance protein pgp-3)
- pha-4 (Defective pharyngeal development protein 4)
- pros-1 (Homeobox protein prospero homolog 1)
- R144.3 (C2H2-type domain-containing protein)
- rbm-26 (C3H1-type domain-containing protein;RRM domain-containing protein)
- ref-1 (Regulator of fusion ref-1)
- ref-2 (Zinc finger transcription factor ref-2)
- saeg-2 (Suppressor of activated egl-4 protein 2)
- sdc-2 (Sex determination and dosage compensation protein sdc-2)
- sdz-28 (BTB domain-containing protein)
- sdz-38 (C2H2-type domain-containing protein)
- sea-1 (T-box transcription factor 18)
- skr-8 (Skp1-related protein)
- sma-9 (Transcription factor sma-9)
- sup-37 (C2H2-type domain-containing protein)
- swsn-7 (ARID domain-containing protein;SWI/SNF chromatin remodeling complex subunit swsn-7)
- T22C8.3 (C2H2-type domain-containing protein)
- tbx-11 (Putative T-box protein 11)
- tbx-35 (T-box transcription factor tbx-35)
- tbx-38 (T-box protein 38)
- tbx-8 (T-box transcription factor tbx-8)
- tbx-9 (T-box transcription factor tbx-9)
- tlp-1 (Zinc finger protein tlp-1)
- tps-2 (Alpha,alpha-trehalose-phosphate synthase;Trehalose-6-phosphate phosphatase C-terminal domain-containing protein)
- unc-130 (Forkhead box protein unc-130)
- vab-7 (Homeobox protein vab-7)
- zip-9 (BZIP domain-containing protein)
- ZK185.1 (C2H2-type domain-containing protein;Coiled-coil domain-containing protein 52)

Life stage: 180 min post first-cleavage Ce
The time period encompassing the 180th minute post first cleavage at 20 Centigrade with respect to Sulston's lineage tree.
Identifier: WBls:0000291
Parent terms: is a occurrent; is a C. elegans life stage occurring during gastrulation; part of gastrulating embryo Ce
